# Pre-renal acute kidney injury

Organism: Homo sapiens
Source: DisGeNET, all sources
Class: Disease or Syndrome

Score below 0.1, mostly text-mined (67):
SLC2A9, SLC22A12, CFH, HPRT1, BMP7, CPT2, HMOX1, IGF1, IL6, SLC5A2, TGFB1, ADAMTS13, SLC2A6, ACHE, AGTR1, ALOX5, ATM, B2M, BCL2, C3, CAD, CASP1, CASP3, CAT, CD40,
CDKN2A, CST3, CYBA, DECR1, EDN1, STX2, G6PD, GPX4, HGF, HIF1A, IFNG, IGF1R, IL1B, CXCL8, IL10, IL17A, KCNJ11, LCN2, MB, MBL2, MMP2, POR, PPARA, PPARG, SHBG,
SOD1, FGF23, NR1I2, SELENBP1, SLC33A1, HYOU1, SOSTDC1, IL17B, TOR2A, IL20, CCHCR1, MIOX, PNPLA2, IGAN1, MIR187, PGR-AS1, PERCC1

UMLS: C3854173
